Organism: Rattus norvegicus
Source: Rat Genome Database Pathway Ontology annotations
Evidence codes: ISO sequence orthology

Genes annotated directly: ISO from SMPDB (11):
Atp4a, Atp4b, Ca1, Cckbr, Chrm3, Clic2, Gast, Hrh2, Slc26a3, Sst, Sstr4

Pathway: pantoprazole pharmacodynamics pathway
The pathway of pantoprazole-target interaction and of the biochemical or physiological responses to drug. Pantoprazole is a compound in the class of proton pump inhibitors used in the treatment of acid-related disorders. Genetic variations can cause differences in the response of the organism to the drug.
Identifier: PW:0001890
Parent terms: is a pantoprazole drug pathway
